# Drug metabolism

Organism: Danio rerio
Source: FishEnrichr library KEGG 2019
Set type: genes taking part in a curated pathway

Genes (76):
- mgst2 (microsomal glutathione S-transferase 2)
- zgc:101040 (zgc:101040)
- uck2a (uridine-cytidine kinase 2a)
- aox5 (aldehyde oxidase 5)
- gstt1a (glutathione S-transferase theta 1a)
- si:dkey-239i20.4 (si:dkey-239i20.4)
- uck2b (uridine-cytidine kinase 2b)
- adh5 (alcohol dehydrogenase 5)
- umps (uridine monophosphate synthetase)
- mgst1.2 (microsomal glutathione S-transferase 1.2)
- gstp1.1 (glutathione S-transferase pi 1.1)
- aldh3b4 (aldehyde dehydrogenase 3 family, member B4)
- uck1 (uridine-cytidine kinase 1)
- gsta.1 (glutathione S-transferase, alpha tandem duplicate 1)
- upp2 (uridine phosphorylase 2)
- itpa (inosine triphosphatase (nucleoside triphosphate pyrophosphatase))
- nme3 (NME/NM23 nucleoside diphosphate kinase 3)
- aox6 (aldehyde oxidase 6)
- impdh1a (inosine monophosphate dehydrogenase 1a)
- ugt2a2 (UDP glucuronosyltransferase 2 family, polypeptide A2)
- zgc:103601 (zgc:103601)
- cdab (cytidine deaminase b)
- uckl1b (uridine-cytidine kinase 1-like 1b)
- tymp (thymidine phosphorylase)
- tpmt.1 (thiopurine S-methyltransferase, tandem duplicate 1)
- si:ch211-127i16.2 (si:ch211-127i16.2)
- aldh1a3 (aldehyde dehydrogenase 1 family, member A3)
- impdh2 (inosine monophosphate dehydrogenase 2)
- gstk1 (glutathione S-transferase kappa 1)
- gstp1.2 (glutathione S-transferase pi 1.2)
- tk2 (thymidine kinase 2)
- ugt1ab (UDP glucuronosyltransferase 1 family a, b)
- si:ch211-243j20.2 (si:ch211-243j20.2)
- dpys (dihydropyrimidinase)
- dut (deoxyuridine triphosphatase)
- nme7 (NME/NM23 family member 7)
- rrm2b (ribonucleotide reductase M2 b)
- xdh (xanthine dehydrogenase)
- gstr (glutathione S-transferase rho)
- upp1 (uridine phosphorylase 1)
- nme4 (NME/NM23 nucleoside diphosphate kinase 4)
- rrm2 (ribonucleotide reductase M2 polypeptide)
- gmps (guanosine monophosphate synthase)
- cdaa (cytidine deaminase a)
- tk1 (thymidine kinase 1, soluble)
- maoa (monoamine oxidase a)
- mgst1.1 (microsomal glutathione S-transferase 1.1)
- ces2a (carboxylesterase 2a)
- gstt1b (glutathione S-transferase theta 1b)
- impdh1b (inosine monophosphate dehydrogenase 1b)
- gstm.3 (glutathione S-transferase mu tandem duplicate 3)
- upb1 (ureidopropionase, beta)
- gstm.1 (glutathione S-transferase mu, tandem duplicate 1)
- gsto1 (glutathione S-transferase omega 1)
- nme2b.2 (NME/NM23 nucleoside diphosphate kinase 2b, tandem duplicate 2)
- aldh3b1 (aldehyde dehydrogenase 3 family, member B1)
- mgst3a (microsomal glutathione S-transferase 3a)
- nme6 (NME/NM23 nucleoside diphosphate kinase 6)
- ces2b (carboxylesterase 2b)
- rrm1 (ribonucleotide reductase M1 polypeptide)
- gusb (glucuronidase, beta)
- mgst3b (microsomal glutathione S-transferase 3b)
- nme2b.1 (NME/NM23 nucleoside diphosphate kinase 2b, tandem duplicate 1)
- dpydb (dihydropyrimidine dehydrogenase b)
- ugt1a1 (UDP glucuronosyltransferase 1 family, polypeptide A1)
- fmo5 (flavin containing dimethylaniline monoxygenase 5)
- gsto2 (glutathione S-transferase omega 2)
- gstt2 (glutathione S-transferase theta 2)
- si:dkey-78a14.4 (si:dkey-78a14.4)
- nme2a (NME/NM23 nucleoside diphosphate kinase 2a)
- cmpk1 (cytidine/uridine monophosphate kinase 1)
- ugt2a1 (UDP glucuronosyltransferase 2 family, polypeptide A1)
- gsta.2 (glutathione S-transferase, alpha tandem duplicate 2)
- gstm.2 (glutathione S-transferase mu tandem duplicate 2)
- hprt1 (hypoxanthine phosphoribosyltransferase 1)
- ugt5g1 (UDP glucuronosyltransferase 5 family, polypeptide G1)
